Organism: Homo sapiens
Source: Gene Ontology annotations
Aspect: biological process
Evidence codes: IBA biological aspect of ancestor; IDA direct assay; IEA electronic annotation; IGI genetic interaction; IMP mutant phenotype; ISS sequence or structural similarity; NAS non-traceable author statement; TAS traceable author statement

Genes annotated directly (55):
- ACVR1 (activin A receptor type 1): involved in, IMP PMID:18436533
- ACVR2A (activin A receptor type 2A): involved in, IMP PMID:18436533; IEA
- ACVR2B (activin A receptor type 2B): involved in, IMP PMID:18436533; IEA
- ATRAID (all-trans retinoic acid induced differentiation factor): involved in, IDA PMID:21723284; IBA
- BMP4 (bone morphogenetic protein 4): acts upstream of or within, IDA PMID:14749725 | involved in, IDA PMID:18436533
- BMP6 (bone morphogenetic protein 6): involved in, IDA PMID:18436533; IEA
- BMP7 (bone morphogenetic protein 7): involved in, IDA PMID:18436533
- BMPR1A (bone morphogenetic protein receptor type 1A): involved in, IMP PMID:18436533; IEA
- BMPR1B (bone morphogenetic protein receptor type 1B): involved in, IMP PMID:18436533; IEA
- BMPR2 (bone morphogenetic protein receptor type 2): involved in, IMP PMID:18436533
- CCN1 (cellular communication network factor 1): involved in, IDA PMID:20675382
- CCN4 (cellular communication network factor 4): involved in, IMP PMID:20684029
- CNR2 (cannabinoid receptor 2): involved in, IMP PMID:29250156
- CTNNBIP1 (catenin beta interacting protein 1): involved in, IMP PMID:18977368
- DDR2 (discoidin domain receptor tyrosine kinase 2): involved in, IMP PMID:20564243
- FBXO5 (F-box protein 5): involved in, IMP PMID:29850565
- FERMT2 (FERM domain containing kindlin 2): involved in, IMP (occurs in mesenchymal stem cell) PMID:29496737; IEA
- FZD1 (frizzled class receptor 1): involved in, IMP PMID:20039315
- GDF10 (growth differentiation factor 10): involved in, IBA
- GDPD2 (glycerophosphodiester phosphodiesterase domain containing 2): acts upstream of or within, ISS
- HGF (hepatocyte growth factor): involved in, NAS PMID:22521434
- IFITM1 (interferon induced transmembrane protein 1): involved in, IMP PMID:22634173
- IGF1 (insulin like growth factor 1): involved in, IDA PMID:16433617
- IL6 (interleukin 6): involved in, TAS PMID:12372336
- IL6R (interleukin 6 receptor): involved in, TAS PMID:12372336
- IL6ST (interleukin 6 cytokine family signal transducer): involved in, IMP PMID:12372336
- ILK (integrin linked kinase): involved in, IEA
- KCNQ1OT1 (KCNQ1 opposite strand/antisense transcript 1): involved in, IDA (occurs in mesenchymal stem cell of the bone marrow) PMID:32271402
- LRP3 (LDL receptor related protein 3): involved in, IMP (occurs in bone marrow cell) PMID:28340487
- LTF (lactotransferrin): involved in, IDA PMID:15166119
- MIR200C (microRNA 200c): involved in, IDA PMID:27529418
- MIR20A (microRNA 20a): acts upstream of, IDA (occurs in mesenchymal stem cell) PMID:21743293
- MIR20B (microRNA 20b): acts upstream of, IDA (occurs in mesenchymal stem cell) PMID:21042576
- MIR21 (microRNA 21): involved in, IDA PMID:23239100
- MIR210 (microRNA 210): involved in, IDA (occurs in mesenchymal stem cell) PMID:26780211
- MIR27A (microRNA 27a): acts upstream of, ISS (occurs in mesenchymal stem cell of the bone marrow) PMID:27910957
- MIR29B1 (microRNA 29b-1): acts upstream of, ISS
- MIR3648-1 (microRNA 3648-1): involved in, IMP PMID:31378783
- MIR548D1 (microRNA 548d-1): acts upstream of, IDA (occurs in mesenchymal stem cell of the bone marrow) PMID:24929254
- NELL1 (neural EGFL like 1): involved in, IDA PMID:21723284
- NPNT (nephronectin): involved in, ISS PMID:15754038
- NPPC (natriuretic peptide C): involved in, IEA
- PRMT3 (protein arginine methyltransferase 3): involved in, IMP PMID:31378783; IEA
- RUNX2 (RUNX family transcription factor 2): involved in, IMP PMID:28703881; IEA
- SCUBE3 (signal peptide, CUB domain and EGF like domain containing 3): involved in, IMP PMID:33308444; IEA
- SMAD5 (SMAD family member 5): involved in, IDA (occurs in mesenchymal stem cell of the bone marrow) PMID:32271402
- SOX11 (SRY-box transcription factor 11): involved in, IMP PMID:20626275
- TAOK3 (TAO kinase 3): involved in, IMP PMID:32807497; IEA
- TMEM119 (transmembrane protein 119): involved in, IDA PMID:20025746; IBA; IEA
- TP63 (tumor protein p63): involved in, IMP PMID:22521434
- WNT3 (Wnt family member 3): involved in, IMP PMID:20039315
- WNT4 (Wnt family member 4): involved in, IDA PMID:17720811
- WWTR1 (WW domain containing transcription regulator 1): involved in, IGI with FERMT2 (occurs in mesenchymal stem cell) PMID:29496737; IEA
- YAP1 (Yes1 associated transcriptional regulator): involved in, IMP (occurs in mesenchymal stem cell) PMID:29496737; IEA
- ZHX3 (zinc fingers and homeoboxes 3): involved in, IMP PMID:21174497

Genes annotated directly: involved in, ISS; IEA (7):
- DNAI3 (dynein axonemal intermediate chain 3)
- FBN2 (fibrillin 2)
- FFAR4 (free fatty acid receptor 4)
- LRP5 (LDL receptor related protein 5)
- OXTR (oxytocin receptor)
- PRKD1 (protein kinase D1)
- SUCO (SUN domain containing ossification factor)

Genes annotated directly: involved in, ISS (4):
MEF2C, PPP3CA, TENT5A, WNT7B

GO term: positive regulation of osteoblast differentiation
Any process that activates or increases the frequency, rate or extent of osteoblast differentiation.
Identifier: GO:0045669
Synonyms: up regulation of osteoblast differentiation; up-regulation of osteoblast differentiation; upregulation of osteoblast differentiation
Parent terms: is a positive regulation of cell differentiation; is a regulation of osteoblast differentiation
Regulates: positively regulates osteoblast differentiation
